Organism: Schizosaccharomyces pombe
Source: PomBase single-locus phenotype annotations

Genes whose perturbation gives this phenotype (6):
- lem2 (LEM domain nuclear inner membrane protein Heh1/Lem2): lem2deltaN (partial_amino_acid_deletion, Not assayed or wild type, microscopy) PMID:26744419
- rik1 (CLRC ubiquitin ligase complex WD repeat protein Rik1): rik1::LEU2 (disruption, Null, microscopy) PMID:8937982
- bqt4 (integral nuclear inner membrane protein Bqt4): bqt4deltaKSE (partial_amino_acid_deletion, Not assayed or wild type, microscopy) PMID:38825008
- clr4 (histone lysine H3-K9 methyltransferase (Suv39) Clr4): clr4-S5 (unknown, Not assayed or wild type, microscopy) PMID:8937982
- swi6 (heterochromatin (HP1) family chromodomain protein Swi6): swi6::his1 (disruption, Not assayed or wild type, microscopy) PMID:8937982
- fft3 (protein Fft3): fft3delta (deletion, microscopy) PMID:25798942

Phenotype: normal telomere tethering at nuclear periphery during vegetative growth
A cellular process phenotype observed in the vegetative growth phase of the life cycle in which telomere tethering at the nuclear periphery is normal (i.e. indistinguishable from wild type).
Identifier: FYPO:0004924
Synonyms: normal mitotic telomere tethering at nuclear periphery during vegetative growth; normal telomere anchoring at nuclear periphery; normal telomere tethering to NE during vegetative growth
Parent terms: is a normal cellular process during vegetative growth; is a chromosome region localization phenotype during vegetative growth
